Organism: Homo sapiens
Source: ChEA3 tissue library, muscle
Content: genes co-expressed with the factor in samples of this tissue

Co-expressed genes (300):
HOXD11, HOXD10, HOXA13, SST, HOXD12, LY6G6D, ADAMTS20, ENTPD3, PCDH17, RSPO2, EVX1, RSPO4, CTAGE3P, ST6GALNAC3, IQGAP2, GGT1, LRFN5, TTLL6, LCN9, PITX2, PRAC2, AKAP4, PALM3, ELOVL2, ATP7B,
GNG13, DLGAP3, EVX2, DRD2, TMEM63C, GPR20, SEZ6L, PFN1P9, RP11-393M18.5, RP11-84C10.1, RBP3, AFAP1L2, RP11-3L10.3, FLT1, MBNL3, H2AJ, MDK, SLC39A2, RP11-746P2.3, TMEM278, ARSI, DAMA-236L13.19, PLAC1, KRT127P, SULT4A1,
MAPK8IP2, TCOF1, JAKMIP1, BATF3, IL2RB, ATP12A, CLPSL2, NUDT10, PMP22, FGFR2, RP11-599J14.2, SYT10, C2CD4C, LRRN2, CHTF18, DADB-110M10.7, XXBAC-BPG32J3.19, LBR, HOXD13, HOXC4, EGFLAM, HOXA11, HNRNPA1, EGFL6, PHGDH,
TSHZ1, LINGO1, CD83, RAC3, SEZ6L2, EFNA2, KCNQ2, HMX1, TIAM1, PDZD4, LRP4, FANCA, MERTK, HNRNPAB, SULT1C4, SNX18P4, FGFBP3, HTR1E, SLC22A3, TEK, CDC7, ABCA4, NPBWR2, RECQL4, PKN3,
CNTFR, LIG1, LRRC3, ZNF503, HOXB9, OGFRL1, SLC37A1, TBX4, CPNE8, RRP1B, AC009014.3, KLF2P1, POLD1, L1CAM, AC012512.1, KHSRP, SMOC1, NPY, SLC7A3, NDUFB4P11, KCNK1, GALNT8, HOXB8, CALCB, TROAP,
GFRA3, GSTM3P1, SPATA31E1, PTBP1, SNRPB, GTSE1, SMARCD1, FKBP10, PRPF19, HNRNPH1, RPS2, CXCL14, HOXB13, LUM, CDT1, SMCO3, RP11-551L14.7, RAD54L, HOXD4, AURKB, LSM7, B4GALNT4, HS3ST3B1, CDCA7, FUS,
MYBL2, NPY1R, CHSY3, EIF4EBP1, CTD-2318O12.1, TRABD, DDX11, FANCI, CHST2, TMEM97, RAP2C, COL3A1, PKMYT1, ESPL1, RP11-346K17.3, DDX12P, ENTREP2, SPINDOC, CELSR3, TICRR, NEMP1, EBPL, FIGNL2, RP5-862P8.2, FABP5,
EXO1, EME1, AC243734.1, OCA2, SARM1, CHRFAM7A, USP43, TIMELESS, LY6H, NCAPG2, KIF22, POLE, RFC3, MVD, RPL18, CDK1, NLGN2, DLK2, PGGHG, RPL7A, NRP2, LMNB2, ZWINT, RP6-24A23.6, CRHR1,
RBM11, HMGN1, MORF4L2, NHLH2, HNRNPD, RPL8, ERLEC1P1, OR52K3P, RNASEH2A, BLM, CDCA5, RPL4, TRAIP, ACAT2, LIMD2, MYT1, PCDH19, MNX1, IRS4, ABTB3, ZIC5, DRD4, RASGEF1A, SRSF2, U2AF1,
RP11-22B23.1, BARHL2, HOXA5, PRAC1, FOXB1, CLK2, NKX2-1, U2AF2, THOC3, NKX2-8, CDC25A, RTN4R, ASB17, HNRNPA3, RPL14, HDAC1, MCM4, SPDYC, FANCG, HMGN2, CDX2, BAHCC1, RARRES2P2, NAT2, BCL2L12,
RBBP7, TK1, GRK6, USP1, APCDD1, RFC2, RADX, SCML2, ECEL1P1, CKMT1B, CARMIL3, RNASEH1P1, RP1-85D24.1, CDC6, SQLE, ASF1B, MDC1, RPL29, GLA, RPP25, ZIC3, LIN28B, TPBGL, JPT2, FANCD2,
SMC1A, SEPTIN3, CBS, DNMT3B, CLDND1, TMEM88, ZIC2, ARHGAP39, CSNK1E, IQGAP3, RP11-305F5.2, ZCCHC3, DTL, UNC5C, RPRM, MCM2, DONSON, H2AX, SRSF9, NEFM, MIS18A, CRB2, CHAF1A, GNG4, AC243790.1

Transcription factor: HOXD9 (homeobox D9)
